# DNA endonuclease activity

Organism: Danio rerio
Source: Gene Ontology annotations
Aspect: molecular function
Evidence codes: IEA electronic annotation

Catalysis of the cleavage of ester linkages within deoxyribonucleic acid by creating internal breaks.

Genes annotated directly (3):
- mre11a (MRE11 homolog A, double strand break repair nuclease): enables, IEA
- slx1b (structure-specific endonuclease subunit SLX1B): enables, IEA
- tatdn1 (TatD DNase domain containing 1): enables, IEA

Further genes annotated to more specific terms (22):
- apex1 (apurinic/apyrimidinic endodeoxyribonuclease 1)
- aplf (aprataxin and PNKP like factor)
- aste1a (asteroid structure-specific endonuclease 1a)
- dicer1 (dicer 1, ribonuclease III)
- dna2 (DNA replication helicase/nuclease 2)
- dnase1l1 (deoxyribonuclease 1 like 1)
- dnase2b (deoxyribonuclease 2 beta)
- ercc5 (ERCC excision repair 5, endonuclease)
- exo1 (exonuclease 1)
- fan1 (FANCD2 and FANCI associated nuclease 1)
- fen1 (flap structure-specific endonuclease 1)
- mus81 (MUS81 structure-specific endonuclease subunit)
- neil3 (nei-like DNA glycosylase 3)
- nthl1 (nth-like DNA glycosylase 1)
- ogg1 (8-oxoguanine DNA glycosylase)
- polb (polymerase (DNA directed), beta)
- rag1 (recombination activating 1)
- rag2 (recombination activating gene 2)
- tatdn3 (TatD DNase domain containing 3)
- xrcc5 (X-ray repair complementing 5)
- xrcc6 (X-ray repair cross complementing 6)
- zgc:110269 (zgc:110269)

Identifier: GO:0004520
Synonyms: endodeoxyribonuclease activity
Parent terms: is a endonuclease activity; is a DNA nuclease activity
Child terms with annotated genes: single-stranded DNA endonuclease activity (3); DNA-(apurinic or apyrimidinic site) endonuclease activity (9); DNA endonuclease activity, producing 5'-phosphomonoesters (10); DNA endonuclease activity, producing 3'-phosphomonoesters (3); flap endonuclease activity (6); double-stranded DNA endonuclease activity (2)
